GO term: histone H3K56 deacetylase activity, NAD-dependent
Species: Canis lupus familiaris
Database: Gene Ontology annotations
Description: Catalysis of the reaction: histone H3 N6-acetyl-L-lysine (position 56) + NAD+ + H2O = histone H3 L-lysine (position 56) + 2''-O-acetyl-ADP-D-ribose + nicotinamide. This reaction transfers an acetyl group attached to a lysine residue in H3K56 to NAD, producing nicotinamide.
Identifier: GO:0140765
Synonyms: NAD-dependent histone deacetylase activity (H3-K56 specific); NAD-dependent histone H3-K56 deacetylase activity; NAD-dependent histone H3K56 deacetylase activity
Parent terms: is a histone deacetylase activity, NAD-dependent; is a histone H3K deacetylase activity
Aspect: molecular function
Evidence codes: IEA electronic annotation

Genes annotated directly (1):
- SIRT6 (sirtuin 6): enables, IEA
